cellular response to cation stress
Schizosaccharomyces pombe, Gene Ontology annotations

Any process that results in a change in state or activity of a cell (in terms of movement, secretion, enzyme production, gene expression, etc.) as a result of cation stress, an increase or decrease in the concentration of positively charged ions in the environment.

Identifier: GO:0071473
Parent terms: is a response to cation stress; is a cellular response to salt stress
Aspect: biological process
Evidence codes: TAS traceable author statement

Genes annotated directly (1):
- trk2 (plasma membrane potassium ion transmembrane transporter Trk2): involved in, TAS PMID:10629185
